# endoplasmic reticulum

Organism: Danio rerio
Source: Gene Ontology annotations
Aspect: cellular component
Further genes annotated only to more specific terms: 462
Evidence codes: IBA biological aspect of ancestor; IDA direct assay; IEA electronic annotation; ISS sequence or structural similarity

The irregular network of unit membranes, visible only by electron microscopy, that occurs in the cytoplasm of many eukaryotic cells. The membranes form a complex meshwork of tubular channels, which are often expanded into slitlike cavities called cisternae. The ER takes two forms, rough (or granular), with ribosomes adhering to the outer surface, and smooth (with no ribosomes attached).

Genes annotated directly (20):
- tlr9 (toll-like receptor 9): located in, IDA PMID:24282308
- plaat1 (phospholipase A and acyltransferase 1): located in, IDA PMID:33854238
- ankrd13c (ankyrin repeat domain 13C): colocalizes with, IBA
- bnip1b (BCL2 interacting protein 1b): is active in, IBA | located in, IDA PMID:23725763
- neu4 (sialidase 4): located in, IDA PMID:17708749
- pkd2 (polycystic kidney disease 2): located in, IDA PMID:18417723; ISS PMID:19801576
- pofut4 (protein O-fucosyltransferase 4): is active in, ISS
- prkcsh (PRKCSH beta subunit of glucosidase II): located in, ISS PMID:19801576
- elovl6 (ELOVL fatty acid elongase 6): located in, IEA; ISS
- pofut3 (protein O-fucosyltransferase 3): is active in, ISS
- sting1 (stimulator of interferon response cGAMP interactor 1): located in, IDA PMID:23091644
- psmg1 (proteasome (prosome, macropain) assembly chaperone 1): is active in, IBA | located in, IEA; ISS
- mrap2b (melanocortin 2 receptor accessory protein 2b): is active in, IBA | located in, IDA PMID:24709359
- tomt (transmembrane O-methyltransferase): located in, IDA PMID:28534737; IEA
- bnip1a (BCL2 interacting protein 1a): is active in, IBA | located in, IDA PMID:23725763
- tlr21 (toll-like receptor 21): located in, IDA PMID:24282308
- mrap2a (melanocortin 2 receptor accessory protein 2a): is active in, IBA | located in, IDA PMID:24709359
- neu3.1 (sialidase 3 (membrane sialidase), tandem duplicate 1): located in, IDA PMID:17708749
- cnpy1 (canopy FGF signaling regulator 1): is active in, IBA | located in, IDA PMID:16488878; IEA
- get1 (guided entry of tail-anchored proteins factor 1): located in, IDA PMID:27458190

Genes annotated directly: is active in, IBA (130):
slc30a1b, stim1a, mgat4b, inpp5ka, txndc5, zdhhc12b, tlcd4a, insig1, faf1, pla2g4aa, uggt1, pigw, casq1b, tmx3a, hhat, cln8, cdc50aa, mettl9, cers1, tecrb, agpat5, smpd2b, surf4, use1, golt1ba,
zdhhc21, si:ch211-212k18.15, p3h4, p4hb, pdia2, rnf115b, tlcd4b, hsd17b12b, lpcat2, alg10, ndfip1l, stx18, kdelr2a, ergic2, acsl3a, tecrl2a, copg2, man1b1a, g6pc1a.2, hhatlb, amfrb, tlcd3a, tmem64, zdhhc6, inpp5kb,
ric3a, pla2g4ab, si:ch73-278m9.1, tmem214, man1b1b, sigmar1, zdhhc11, zdhhc7, tmf1, g6pc3, acbd6, pomt2, pgap1, tmem97, ubiad1, serpinh1b, zdhhc3a, plod1a, alox5ap, man1a2, cers2b, p3h2, zdhhc18b, casq1a, tmed7,
ubxn2a, tmed2, zdhhc9, p3h1, man1a1, tmem129, tmed6, cdkal1, sdf4, asph, sacm1la, ficd, bnip3, agpat9l, zdhhc2, sgpl1, slc30a1a, necab3, cyp19a1b, zdhhc12a, zdhhc18a, pigl, tmem259, lpcat4, sacm1lb,
zdhhc20a, rab1aa, acsl5, smpd2a, pomt1, tmem151a, zdhhc1, ubxn10, kdelr3, ergic3, cers6, ltc4s, cyp19a1a, pnpla7b, sez6a, h6pd, si:dkey-10f21.4, zdhhc23b, cers4b, ergic1, zdhhc24, rsad2, cers3b, adpgk2, pnpla6,
klhl14, bnip4, g6pc1a.1, tlcd3ba, porcn

Genes annotated directly: located in, IEA (117):
a1cf angel1 apex1 arsa arsh atp10a atp10d atp11b bscl2 bscl2l calr calr3b camlg ccdc47 cert1a cert1b cnpy3 creld2 cttn derl1 derl3 dnajc3b dnase1l1 dtnbp1a edem1
elovl1b elovl2 elovl7a emc6 entpd5a entpd5b erlin1 erlin2 ern1 ero1a ero1b ext1a ext1b ext1c fdft1 fgfr4 fibina fibinb fkbp7 ganaba ganabb gba2 hace1 hmox1b hyou1
itpr1a itpr1b itpr2 itpr3 jph3a kcnq1.1 kcnq1.2 kdsr lacc1 lrp5 lrpap1 mtmr9 nbeal1 nbeal2 nck1b p4ha1a p4ha1b p4ha2 p4ha3 pcsk9 pdia8 phtf1 phtf2 pip4k2cb plcd4a
plcd4b plekhf2 psmf1 ptpn2a pxdn rap1gds1 retreg1 retreg2 retreg3 rnf122 sdf2l1 serac1 sgk1 si:ch211-214j24.15 si:ch211-225b10.3 si:ch211-274f20.2 si:dkey-110g7.8 si:dkey-191g9.5 si:dkey-21e13.3 si:dkey-51a16.9 sil1 srp72 ssr2 sts sulf2a
sulf2b tenm2a tenm2b thbs1a thbs1b tmtc1 tmtc3 tor1 tor1l2 trappc1 trappc6b ugt8 vcpip1 wfs1a wfs1b zgc:152670 zgc:92907

Genes annotated directly: located in, ISS; IEA (29):
asb11, pdcl3, loxl2a, zgc:112052, b3galnt2, npc2.1, get3, mlec, rpl34, kdr, vcp, cpeb4a, mesd, atg4b, loxl2b, magt1, ambra1a, prom1a, park7, thbs4b, srp54, pef1, lsg1, nbas, rab3gap1,
anp32a, tmem258, tmem120aa, ambra1b

Genes annotated directly: is active in, IBA | located in, IEA (19):
- calua (calumenin a)
- calub (calumenin b)
- cyb5r4 (cytochrome b5 reductase 4)
- edem2 (ER degradation enhancing alpha-mannosidase like protein 2)
- edem3 (ER degradation enhancing alpha-mannosidase like protein 3)
- fkbp10a (FKBP prolyl isomerase 10a)
- hmox1a (heme oxygenase 1a)
- hsd17b12a (hydroxysteroid 17-beta dehydrogenase 12a)
- hsd17b3 (hydroxysteroid 17-beta dehydrogenase 3)
- pdia3 (protein disulfide isomerase family A, member 3)
- pofut1 (protein O-fucosyltransferase 1)
- ptpn1 (protein tyrosine phosphatase non-receptor type 1)
- rcn1 (reticulocalbin 1, EF-hand calcium binding domain)
- rnf185 (ring finger protein 185)
- rnf5 (ring finger protein 5)
- serp2 (stress-associated endoplasmic reticulum protein family member 2)
- si:ch211-282j22.3 (si:ch211-282j22.3)
- sumf1 (sulfatase modifying factor 1)
- tmtc4 (transmembrane O-mannosyltransferase targeting cadherins 4)

Genes annotated directly: located in, ISS (23):
- agmo (alkylglycerol monooxygenase)
- alg6 (ALG6 alpha-1,3-glucosyltransferase)
- apoba (apolipoprotein Ba)
- creb3l2 (cAMP responsive element binding protein 3 like 2)
- cybc1 (cytochrome b-245 chaperone 1)
- ddrgk1 (DDRGK domain containing 1)
- emc2 (ER membrane protein complex subunit 2)
- hacd3 (3-hydroxyacyl-CoA dehydratase 3)
- hmgcll1 (3-hydroxy-3-methylglutaryl-CoA lyase like 1)
- jagn1a (jagunal vesicle mediated transporter 1a)
- jagn1b (jagunal vesicle mediated transporter 1b)
- marchf2 (membrane-associated ring finger (C3HC4) 2)
- marchf5l (membrane-associated ring finger (C3HC4) 5, like)
- mboat4 (membrane bound O-acyltransferase domain containing 4)
- nrros (negative regulator of reactive oxygen species)
- ormdl3 (ORMDL sphingolipid biosynthesis regulator 3)
- psen1 (presenilin 1)
- rhbdf1a (rhomboid 5 homolog 1a (Drosophila))
- selenok (selenoprotein K)
- shha (sonic hedgehog signaling molecule a)
- smpd4 (sphingomyelin phosphodiesterase 4)
- ufl1 (UFM1-specific ligase 1)
- yif1b (Yip1 interacting factor homolog B (S. cerevisiae))

Genes annotated directly: is active in, IBA | located in, ISS (7):
- gpat3 (glycerol-3-phosphate acyltransferase 3)
- lclat1 (lysocardiolipin acyltransferase 1)
- lpcat1 (lysophosphatidylcholine acyltransferase 1)
- pomgnt2 (protein O-linked mannose N-acetylglucosaminyltransferase 2 (beta 1,4-))
- srd5a3 (steroid 5 alpha-reductase 3)
- tmem35a (transmembrane protein 35A)
- vmp1 (vacuole membrane protein 1)

Genes annotated directly: is active in, IBA | located in, ISS; IEA (4):
agr2, slc30a9, ufsp2, vma22

Identifier: GO:0005783
Synonyms: ER
Parent terms: is a intracellular membrane-bounded organelle; part of cytoplasm; part of endomembrane system
Child terms with annotated genes: endoplasmic reticulum lumen (35); smooth endoplasmic reticulum (2); rough endoplasmic reticulum (20); sarcoplasmic reticulum (39); endoplasmic reticulum quality control compartment (5); endoplasmic reticulum exit site (9); perinuclear endoplasmic reticulum (8); endoplasmic reticulum subcompartment (583); endoplasmic reticulum protein-containing complex (41)
